Organism: Homo sapiens
Source: Harmonizome dataset CTD Gene-Chemical Interactions
Set type: chemical
Association: gene-chemical associations by manual literature curation
Measurement: association by literature curation

Genes (14):
ACHE BCHE CYP19A1 ESR1 FSHB HSP90B1 HSPA1A HSPA5 HSPA8 KYAT1 KYNU LHB PGR PRL

Gene list: Methomyl
A carbamate ester obtained by the formal condensation of methylcarbamic acid with the hydroxy group of 1-(methylsulfanyl)acetaldoxime. (Chemical Entities of Biological Interest Ontology, CHEBI_6835)
Link: http://ctdbase.org/detail.go?type=chem&acc=D008724
